Organism: Homo sapiens
Source: Human Phenotype Ontology gene annotations

Genes with this phenotype in their diseases (2):
- BSCL2 (BSCL2 lipid droplet biogenesis associated, seipin): Progressive encephalopathy-severe neurodegeneration-lipodystrophy syndrome (ORPHA:363400, very frequent); congenital generalized lipodystrophy type 2 (OMIM:269700)
- AGPAT2 (1-acylglycerol-3-phosphate O-acyltransferase 2): congenital generalized lipodystrophy type 1 (OMIM:608594)

Phenotype: Reduced intraabdominal adipose tissue
An abnormally reduced amount of adipose tissue in the abdominal cavity.
Identifier: HP:0025128
Parent terms: is a Decreased adipose tissue
